Organism: Drosophila melanogaster
Source: Alliance of Genome Resources disease annotations
Evidence codes: IEA electronic annotation

Associated genes (1):
- MED23 (Mediator complex subunit 23): implicated via orthology, IEA based on MED23 (Hsa)

Disease: autosomal recessive intellectual developmental disorder 18
An autosomal recessive intellectual developmental disorder that is characterized by impaired intellectual development with or without epilepsy and that has material basis in homozygous or compound heterozygous mutation in the MED23 gene on chromosome 6q23.
Identifier: DOID:0081190
Synonyms: Intellectual developmental disorder, autosomal recessive 18, with or without epilepsy; INTELLECTUAL DISABILITY, AUTOSOMAL RECESSIVE 18; MED23-RELATED CONDITION; Mental Retardation, Autosomal Recessive 18; MRT18
Parent terms: is a autosomal recessive intellectual developmental disorder
